Organism: Bos taurus
Source: Gene Ontology annotations
Aspect: biological process
Evidence codes: IEA electronic annotation

Genes annotated directly (1):
- EIF4G1 (eukaryotic translation initiation factor 4 gamma 1): involved in, IEA

Further genes annotated to more specific terms (1):
DNAJC3

GO term: positive regulation of translation in response to endoplasmic reticulum stress
Any process that activates, or increases the frequency, rate or extent of translation as a result of endoplasmic reticulum stress.
Identifier: GO:0036493
Synonyms: positive regulation of translation in response to ER stress
Parent terms: is a positive regulation of translation in response to stress; is a regulation of translation in response to endoplasmic reticulum stress
Child terms with annotated genes: positive regulation of translation initiation in response to endoplasmic reticulum stress (1)
